Disease: bent bone dysplasia syndrome 2
Species: Danio rerio
Database: Alliance of Genome Resources disease annotations
Description: A bone remodeling disease characterized by defects in both the axial and appendicular skeleton, with radiographic findings of undermineralized bone and a distinct angulation of the mid femoral shaft that has material basis incompound heterozygous mutation in the LAMA5 gene on chromosome 20q13.
Identifier: DOID:0060993
Synonyms: BBDS2
Parent terms: is a autosomal recessive disease; is a Bent Bone Dysplasia Syndrome
Evidence codes: IEA electronic annotation

Associated genes (1):
- lama5 (laminin subunit alpha 5): implicated via orthology, IEA based on LAMA5 (Hsa)
